acetylserotonin O-methyltransferase activity
Canis lupus familiaris, Gene Ontology annotations

Catalysis of the reaction: S-adenosyl-L-methionine + N-acetylserotonin = S-adenosyl-L-homocysteine + melatonin. Melatonin is also known as N-acetyl-5-methoxytryptamine.

Identifier: GO:0017096
Parent terms: is a O-methyltransferase activity; is a S-adenosylmethionine-dependent methyltransferase activity
Aspect: molecular function
Evidence codes: IBA biological aspect of ancestor; IEA electronic annotation

Genes annotated directly (1):
- ASMT (acetylserotonin O-methyltransferase): enables, IEA; IBA
